# protein sumoylation

Organism: Mus musculus
Source: Gene Ontology annotations
Aspect: biological process
Evidence codes: IBA biological aspect of ancestor; IDA direct assay; IEA electronic annotation; IMP mutant phenotype; ISO sequence orthology; ISS sequence or structural similarity; NAS non-traceable author statement; TAS traceable author statement

The process in which a SUMO protein (small ubiquitin-related modifier) is conjugated to a target protein via an isopeptide bond between the carboxy-terminus of SUMO with an epsilon-amino group of a lysine residue of the target protein.

Genes annotated directly (31):
- Ifih1 (interferon induced with helicase C domain 1): involved in, ISS; IEA; ISO
- Senp1 (SUMO1/sentrin specific peptidase 1): involved in, IMP PMID:15923632
- Mul1 (mitochondrial ubiquitin ligase activator of NFKB 1): involved in, IEA
- Nsmce2 (NSE2/MMS21 homolog, SMC5-SMC6 complex SUMO ligase): involved in, IBA; IEA
- Zmiz2 (zinc finger, MIZ-type containing 2): involved in, IBA
- Trim28 (tripartite motif-containing 28): involved in, IBA; IEA; ISO
- Ube2i (ubiquitin-conjugating enzyme E2I): involved in, IDA PMID:9435231; ISS; IBA; IEA; 1 more
- Eya1 (EYA transcriptional coactivator and phosphatase 1): involved in, IDA PMID:16990542
- Sae1 (SUMO1 activating enzyme subunit 1): involved in, IDA PMID:15094046; IDA PMID:23832333; ISS; IBA; 2 more
- Rangap1 (RAN GTPase activating protein 1): involved in, IEA; ISO
- Trpm4 (transient receptor potential cation channel, subfamily M, member 4): involved in, ISS; IEA; ISO
- Senp6 (SUMO/sentrin specific peptidase 6): involved in, IEA
- Zmiz1 (zinc finger, MIZ-type containing 1): involved in, IBA
- Sumo2 (small ubiquitin-like modifier 2): acts upstream of or within, IDA PMID:15767674; IDA PMID:18644859 | involved in, ISS; IBA; IEA; ISO
- Pias4 (protein inhibitor of activated STAT 4): acts upstream of or within, IDA PMID:11731474 | involved in, IDA PMID:19955185; IBA; IEA; ISO
- Pias1 (protein inhibitor of activated STAT 1): involved in, IDA PMID:22406621; IDA PMID:22539995; IDA PMID:24061474; IBA; 2 more
- Bcl11a (BCL11 transcription factor A): involved in, IMP PMID:18681895
- Egr2 (early growth response 2): involved in, IDA PMID:21836637; IEA
- Stx1a (syntaxin 1A (brain)): involved in, IEA; ISO
- Cbx4 (chromobox 4): acts upstream of or within, IMP (occurs in fibroblast) PMID:20176810 | involved in, IBA; IEA
- Sumo3 (small ubiquitin-like modifier 3): acts upstream of or within, IDA PMID:15767674; IDA PMID:18644859 | involved in, ISS; IBA; IEA; ISO
- Trim38 (tripartite motif-containing 38): involved in, IEA
- Cd2ap (CD2-associated protein): acts upstream of or within, IMP PMID:22203040
- Pias2 (protein inhibitor of activated STAT 2): acts upstream of or within, IDA PMID:15767674 | involved in, IBA; IEA; ISO
- Uba2 (ubiquitin-like modifier activating enzyme 2): involved in, IDA PMID:15094046; IDA PMID:23832333; IEA; ISS; 2 more
- Sumo1 (small ubiquitin-like modifier 1): acts upstream of or within, IDA PMID:15767674; IDA PMID:18644859; IMP PMID:19033381 | involved in, IMP (has input UniProtKB:Q8AWA0; has input UniProtKB:A0A060W590) PMID:15023536; ISS; IBA; ISO
- Ranbp2 (RAN binding protein 2): involved in, ISS; IEA; ISO
- Rnf212 (ring finger protein 212): involved in, NAS PMID:23396135; TAS PMID:24390283; IEA
- Zfp451 (zinc finger protein 451): involved in, ISS; IBA; IEA; ISO
- Topors (topoisomerase I binding, arginine/serine-rich): involved in, ISS; IBA; IEA; ISO
- Pias3 (protein inhibitor of activated STAT 3): acts upstream of or within, IDA PMID:15767674 | involved in, ISS; IBA; IEA

Identifier: GO:0016925
Synonyms: protein sumolation; small ubiquitin-related protein 1 conjugation; SUMO-protein conjugation; sumoylation
Parent terms: is a peptidyl-lysine modification; is a protein modification by small protein conjugation
